Relations of Homo sapiens ALKBH5 in MSigDB transcription factor motif sets, through Pathway Commons

ALKBH5 has its expression controlled by ATF4; ATF6; CREB1; E4F1; FOXF2; FOXL1; HNF1A; LHX3; MAFG; MAZ; NFE2L1; NRF1; PAX3; PRRX2; VSX1.